# Prostate_Joesting05_133genes

Organism: Homo sapiens
Source: GeneSigDB
Tissue: Prostate
Study organism: Human
Platform: affy_HG-U95A
Source paper: PMID 16288033, SuppTable11

Supplemental Data Table 1: Differentially expressed genes. * Affymetrix probe identifier in the Human Genome U95A Array.† Positive values indicate increased expression in tumor stroma relative to normal stroma  whereas negative values indicate reduced expression in tumor stroma relative to normal stroma. ‡ Locus encodes both integral membrane and secreted protein isoforms.

Genes (117):
ABCB1 ACE ADAM12 ADARB1 ADGRL2 AK4P3 AKAP12 ANK3 BAMBI BDNF BGN BIRC5 BMP6 BST2 CCL2 CD55 CDK5R1 CDS2 CDSN CEMIP CETP CFHR1 CHI3L1 CLGN COL15A1
CRYBB2 CTSK DCLK1 DDIT3 DDIT4 DENND3 DKK1 DOCK10 DUSP5 EPHX1 F2RL1 FABP4 FBN2 FCGR2B FGF8 GABBR2 GAL GCKR GPX7 GSTT2 HOXB3 HSD11B1 IFIT1 IFIT2 IFIT3
IGFBP2 IGFBP5 IL13RA2 IL7 ISG15 ITCH ITGA8 KLHL25 KRT19 KRT7 KYNU L1CAM MAN1C1 MAPK13 MICA MT1X MX1 MXRA5 NDN NEFL NINJ1 NPR3 NPTX1 NR4A1 OASL
OLR1 P2RY6 PARM1 PDGFRB PDPN PLAAT3 PLEKHG5 PRRX1 PRUNE2 PSG3 PSG4 PSG9 PSPH QPRT RACK1 RAD51C RAPGEF1 RORB RP4-788L13.1 SBSPON SECTM1 SEL1L3 SERPINB2 SFRP1 SLC25A13
SRC TERF1 TGFBI TGM2 TIMP3 TM4SF1 TNFRSF8 TNFSF12 TNN TRIM16L TSPAN2 TTLL4 TTLL5 TUBA4A WNT1 ZFP36L2 ZMYND10
